Organism: Homo sapiens
Source: miEAA, NPInter precursor

microRNAs (9):
hsa-mir-181c hsa-mir-137 hsa-mir-421 hsa-mir-320a hsa-mir-6807 hsa-mir-181d hsa-mir-222 hsa-mir-6838 hsa-mir-448

microRNA set: NONHSAG013844
